Organism: Mus musculus
Source: miEAA, GO Annotations indirect mature

microRNAs (14):
mmu-miR-1b-5p, mmu-miR-3097-3p, mmu-miR-329-3p, mmu-miR-362-3p, mmu-miR-425-5p, mmu-miR-466b-3p, mmu-miR-466c-3p, mmu-miR-466g, mmu-miR-466m-3p, mmu-miR-466o-3p, mmu-miR-466p-3p, mmu-miR-5098, mmu-miR-541-5p, mmu-miR-717

microRNA set: U2-type post-spliceosomal complex (GO:0071021)
